# sphinganine-1-phosphate aldolase activity

Organism: Aspergillus nidulans FGSC A4
Source: Gene Ontology annotations
Aspect: molecular function
Evidence codes: IBA biological aspect of ancestor; IEA electronic annotation

Catalysis of the reaction: sphinganine 1-phosphate = phosphoethanolamine + palmitaldehyde.

Genes annotated directly (1):
- ANIA_01989 (sphinganine-1-phosphate aldolase DPL1): enables, IBA; IEA

Identifier: GO:0008117
Parent terms: is a aldehyde-lyase activity
